Organism: Homo sapiens
Source: miEAA, GO Annotations indirect mature

microRNAs (33):
- hsa-miR-26b-5p
- hsa-miR-1290
- hsa-miR-3074-5p
- hsa-miR-3941
- hsa-miR-3167
- hsa-miR-1976
- hsa-miR-362-3p
- hsa-miR-4672
- hsa-miR-603
- hsa-miR-124-3p
- hsa-miR-4485-5p
- hsa-miR-24-3p
- hsa-miR-1247-3p
- hsa-miR-186-5p
- hsa-miR-329-3p
- hsa-miR-876-5p
- hsa-miR-6778-3p
- hsa-miR-5004-3p
- hsa-miR-7152-5p
- hsa-miR-4772-3p
- hsa-miR-466
- hsa-miR-7850-5p
- hsa-miR-15b-5p
- hsa-miR-6890-3p
- hsa-miR-222-3p
- hsa-miR-1281
- hsa-miR-498-5p
- hsa-miR-8057
- hsa-miR-153-3p
- hsa-miR-4284
- hsa-miR-8485
- hsa-miR-1304-3p
- hsa-miR-4279

microRNA set: positive regulation of skeletal muscle acetylcholine-gated channel clustering (GO:1904395)
